Organism: Candida albicans SC5314
Source: Candida Genome Database phenotype annotations

Genes whose perturbation gives this phenotype (1):
- MKC1 (mitogen-activated serine/threonine-protein kinase): null, homozygous diploid, classical genetics, 3-morpholinosydnonimine (SIN1-1) generates nitric oxide, superoxide, and peroxynitrite PMID:16179009

Phenotype: oxidative stress resistance: decreased (3-morpholinosydnonimine)
Parent terms: is a oxidative stress resistance: decreased
